microRNA set: TMEM55B
Species: Homo sapiens
Database: miEAA, NPInter mature

microRNAs (62):
hsa-miR-454-3p hsa-miR-3175 hsa-miR-498-5p hsa-miR-423-5p hsa-miR-205-5p hsa-miR-1323 hsa-miR-497-3p hsa-miR-186-3p hsa-miR-15a-3p hsa-miR-127-5p hsa-miR-548u hsa-miR-16-1-3p hsa-miR-4295 hsa-miR-1249-3p hsa-miR-548o-3p hsa-miR-204-3p hsa-miR-519a-3p hsa-miR-4644 hsa-miR-3150a-3p hsa-miR-10b-3p hsa-miR-346 hsa-miR-153-3p hsa-miR-7-2-3p hsa-miR-1197 hsa-miR-744-3p
hsa-miR-301a-3p hsa-miR-545-3p hsa-miR-192-3p hsa-miR-519c-3p hsa-miR-300 hsa-miR-146b-5p hsa-miR-10a-3p hsa-miR-2114-3p hsa-miR-331-3p hsa-miR-130b-3p hsa-miR-503-5p hsa-miR-3666 hsa-miR-29a-5p hsa-miR-519b-3p hsa-miR-136-3p hsa-miR-195-3p hsa-miR-573 hsa-miR-874-3p hsa-miR-503-3p hsa-miR-15b-3p hsa-miR-3126-3p hsa-miR-4299 hsa-miR-491-3p hsa-miR-29b-2-5p hsa-miR-381-3p
hsa-miR-6838-5p hsa-miR-7153-5p hsa-miR-424-3p hsa-miR-130a-3p hsa-miR-215-5p hsa-miR-296-3p hsa-miR-433-3p hsa-miR-211-3p hsa-miR-146a-3p hsa-miR-149-3p hsa-miR-301b-3p hsa-miR-299-3p
